Factor: RXRB (retinoid X receptor beta) (part 2 of 3)
Species: Homo sapiens
Database: GTRD 20.06
Method: at least one ChIP-seq meta-cluster of the factor in the promoter, -1000 to +100 bp from the transcription start site

Bound genes, continued:
ENSG00000236200, AC068831.6, DLG4, DENND3, TOE1, FGD5-AS1, PTPRG, ENSG00000262141, DAB2IP, NUTF2, TPRG1L, CPNE6, DAGLB, TONSL, ACSS3, RUMY1, ARHGAP18, RNU6-813P, HAVCR1, CATSPERB, SAXO5, AKT1S1, ANO9, ENSG00000273154, TRIM56,
HTRA2, RNASEH2B, ABCB6, UACA, CFL2, ZNF7, ENSG00000256206, KIF2A, BOD1L1, ZNF786, MLF2, TSC22D4, CHMP1B, AHCTF1, AC124861.1, ALKBH1, GOSR1, FEZF1, LTBP1, ANKS4B, NCK1, ABHD17A, RPS17, NACC1, FARSA,
USF2, CDH24, FDXACB1, DIRC3, LSAMP, PTPRU, CDC42EP1, SLC3A2, SIPA1L1, UBE2J2, ZC3H13, KNL1, ABHD17B, AL354892.2, LBX2-AS1, RN7SL2, NOL9, BLOC1S1, CDC42EP2, ATG4B, PPARGC1B, HACE1, SPAST, VPS26B, G6PC1,
TVP23B, SULT1C2, RHEX, ADGRL1-AS1, ENSG00000228624, GANAB, LOC124905119, EDF1, OXTR, EEF1A1P45, AC027601.3, PNN, LINC02754, SNX4, VWA2, HAGH, LIMK2, C1QTNF6, WASHC5, UNC93B1, LOC124900316, CLMP, IL40, BTG1, UBALD1,
TTC1, ELMOD3, HNRNPUL1, ENSG00000272853, MEST, RNU6-678P, ENSG00000234571, BRME1, AC012366.1, PER2, POMP, CFAP20, MIEF2, RNU6-745P, SLC25A36, RNF168, SPATA20, AADACP1, ZSCAN9, MTMR4, PREP, RPL34, UTP14A, LINC00479, AC068888.2,
PRODH2, CHLSN, MLXIPL, LINC02541, SNORA21, SMURF2, SGO2, TMEM120B, AP3B2, RMND5A, SENP6, CPSF1, MSH5-SAPCD1, AL132711.1, SH2D6, CPS1, ALKBH3-AS1, DMD, GPHRB, AC025165.4, LINC02093, ZBED6, PPHLN1, PIGM, CCDC13-AS1,
SLCO4A1, GLP2R, NCOA3, FPGT-TNNI3K, LINC01339, TBC1D4, SNAP47, SH2D3A, TMEM259, ANKRD62, NCAPH2, AC093627.3, DNAH11, TRGV11, ISG15, CUL9, ENSG00000248740, SMIM20, ENSG00000231840, AL121761.1, ENSG00000283299, TBC1D9-AS1, ENSG00000281126, RIF1, AC079790.1,
MTERF3, IFT38, CAMKK1, AKAP8L, ENSG00000232022, GPR61, HLA-F-AS1, TMPRSS5, AC010198.1, KCNH3, DZIP3, DNAJB9, ENSG00000279362, AC004832.4, CYP2D6, BRD3, TEX14BP, RO60, IL1RAP, ZFP1, POLR2J3-UPK3BL2, UQCC1, PPIA, SH3RF2, SHISA5,
ZNF706, THOC1, ENSG00000279852, ACTR8, DUSP6, COMMD7, AL161747.2, LOC101928525, ATPAF2, TF, ZNF181, PPM1M, GDI2, ABCA1, PCMTD2, FBXO34, ATAT1, AC011815.1, SPMIP10, GNB1L, SLC8B1, EFHC1, CSTPP1, RASD1, GPR39,
HAS3, ZNF501, APOA2, AC009093.4, AL356309.1, DDX10, POC1B-GALNT4, TMEM41A, GARNL3, LRRC37A3, DCBLD2, BAZ2B, ECPAS, SLC25A20, PABPN1, CLINT1, AL357314.1, EPS8, STRN4, DVL1, MRM2, ENSG00000259738, CHI3L2, VGLL4, DPF2,
RILP, GCKR, BATF2, TBXAS1, TZMP1, MIR1915, MICB, FICD, CARD9, APOE, SLC50A1, ENSG00000266997, TICRR, FADS1, ZC3H12A, ZNF503, PTCD1, CAMTA2, TMBIM6, BACE1, HGD, AC080013.5, SRP54, AP002761.4, ENSG00000151327,
RN7SL296P, EZH1, OSBP2, PSME3, MXI1, MED24, ENSG00000274430, RMP64, SH3YL1, ENSG00000180385, RNU6-313P, RNF103, B4GALT4, PRR5, MUC1, LMO1, FUT8, ASL, HSBP1, GK, SNHG7, GDF5, ATG12, LOC122526780, SPRING1,
ENSG00000250061, ENSG00000272822, ENSG00000267001, DLL1, UBLCP1, AP001267.1, BBIP1, RPL26L1-AS1, ENSG00000225880, LOC124900399, C11orf68, NEMP2-DT, MEMO1, YBX1P7, ENSG00000261886, TPD52L1, PAH, RNU5E-1, ENSG00000235020, UBE2Q2P2, AC020659.2, CCDC63, TSEN2, INTS1, ENSG00000214646,
RIOK3, KCTD13, SLC23A2, TMEM50B, ALCAM, OAS3, CEP128, ACACB, AFG2B, RASAL2, LMTK1, TMEM132A, ENSG00000245552, HSPBP1, LOC102724220, RBPMS, STUM, IGF2BP1, AC096745.2, LETM1, PDHX, AC004069.1, DYNLT3, SELENOF, SSB,
B4GAT1-DT, PNPLA6, RANBP3-DT, ENSG00000275437, UQCRC2, COX11, MNMIP1, PYROXD1, AC128709.3, UBE2Z, PLEKHH1, STEAP2, ENSG00000182621, OPA3, CYREN, ENSG00000269680, ANKRD55-AS1, AC126763.1, VAMP7, SLC15A4, STAR, TUFT1, SDAD1P1, RAF1, BTG3-AS1,
ENSG00000256159, CEBPD, NUP35, BAALC, SOWAHC, HIPK2, ZSWIM7, RFESD, ELK4, SNORD12C, ZFP36L1, ENSG00000266304, POLR2K, ATXN7L2, OAZ1, AC104695.4, PCF11, ZNG1E, ENSG00000266501, IL18R1, TBL3, PRKCI, AC091045.1, HINT2, PABPC4,
STAT1, TOMM70, ANKRD16, MOCS1, NFAT5, C18orf54, LINC01426, MAN2A2, MIR4437, MRPL30, IGFBP1, ENO1, PRMT7, CYP7B1, KDM8, FNDC3B, LINC00316, ANKEF1, NUP214, MIR320A, SMAGP, LINC02366, LIMD1, PYGL, NR1D2,
VPS35L, ENSG00000259363, RRP8, AL592431.1, WWP2, CDCA8, GOT2, TNFRSF12A, NQO1-AS1, SMDT1, HMGA1, POLR1HASP, ZW10, LARS1, MRPL4, ANKRD11-AS2, RCAN3, XRN1, TAOK2, PLEKHO2, ENSG00000279063, SLC25A12, PRDM16, RNF185, HP,
KIAA1217, ASPHD1, LMBRD1, NQO2, DDX42, TMEM41B, SLC16A5, ABHD14A-ACY1, AC090229.1, DMTN, CSHL1, DNM2, POLR2C, RNU5F-1, ENSG00000279865, ZCCHC2, CTNNBL1, LOC730668, MCM8, TPM3, AC005703.1, SNHG20, ISLR2, CYTH1, ASF1A,
P2RX7, NLRP1, UBE2G2, ZNF569, ENSG00000263293, MRPL44, GATAD2A, RPS2P32, MAPK8IP2, RPS6KB2, C19orf53, AC118553.1, LRRC61, EEFSEC, LGALS8, FOXN2, SAXO4, FBXL18, ENSG00000280734, CYP8B1, CSK, ENSG00000259579, SNORA48, NME1, PHLDB2,
SRD5A3, MTCH1, AL160291.1, TRAF1, NMB, CXCL2, LOC124904072, ATAD1, AC017083.1, ORC1, ENSG00000227110, TPD52L2, IL34, MRPS16, CC2D1B, SLC19A1, G3BP2, GDF15, ENSG00000250282, PCID2, NBAS, AZGP1, DDX54, E4F1, AC010333.3,
HLF, NANOS2, SYCE3, RPL22L1, ZNF780B, COPS5, CCDC159, ENSG00000273654, CROCCP2, CHFR, TPRA1, THOP1, TCEANC, ENSG00000260338, PGP, LAMB2, ANKRD36, PROCA1, ENSG00000237027, GLDC, SART1, CTPS1, UGDH, ZNF106, SLC35B1,
COX5A, TET1, VPS33B-DT, TMEM242, NEK4, QSOX2, EIF3H, KIAA0753, ZC3H6, TREX1, INAVA, DDX41, PIK3IP1, SEPTIN9, TMEM128, HSD17B14, DNAJC11, SNRPD1, C1orf159, CHD3, FBXO24, ENSG00000264527, GSTO2, AC015967.1, POP7,
ITGA3, AL136131.3, IGLV1-36, TIE1, CNDP2, SCFD1, AGO1, AP5B1, MFSD12, ATP6V0B, RICTOR, AC010761.6, ENSG00000248114, LRRC49, TRAPPC9, R3HDM2-DT, LINC01600, DGAT2, SNAP23, HPF1, Z95114.4, KMT2D, SRC, SNRPB2, IL1B,
AC008897.2, ZFAND1, LRRC28, ATF4, ARL8B, AC005786.2, APOL6, ZNF225, ENSG00000232334, SEMA6C, CYP51A1-AS1, ENSG00000277782, ENSG00000257512, FASTKD3, PPP5C, ENSG00000227755, ZDHHC18, GNG4, GABARAPL1, MRPS34, TOMM34, PIGW, GUSBP2, AC008735.2, SLC25A14,
LOC100128770, PHF1, RPTOR, PIH1D1, CEP83-DT, ENSG00000272172, AC012313.9, RAB37, VSTM2A, ENSG00000272896, AP000692.2, PSMF1, EIF3J-DT, ENSG00000260233, ANAPC2, ENSG00000277653, ID2-AS1, LINC00957, SERTAD3, OTOAP1, ENSG00000234350, ERRFI1, ARHGAP21, PPCDC, AP1G1,
SERPINF2, CASP9, FLOT2, PSMA3-AS1, NDRG1, RGS14, PTEN, TMEM127, LINC01549, ST3GAL1, SYTL1, MTM1, RNF113A, RBM6, MAD2L2, RMDN2, RPL28, ZNF791, ESYT2, SH3BP4, ENSG00000263884, AC010336.2, ATP13A4, UTP4, ENSG00000275406,
VMP1, EDAR, NDUFB6, STIP1, ZNF32, ENSG00000279840, ENSG00000252211, PSG8, RN7SL644P, Z93241.1, ZNFX1, H3-3A, SP140L, LTO1, DYNLL1, AC017104.3, AHSG, PRPF19, RPP25L, YPEL1, NDUFA6-DT, ZNF605, PDCD6, AP001160.2, ENSG00000279663,
RACK1P2, C1GALT1C1L, PROZ, GALNS, DDX19B, ULK4, ATP6V1C1, AREL1, CCNT1, CPSF4L, ZZEF1, DAB2, SVIP, AKAP8, LCN10, TMSB10, CFL1P1, LOC124902280, TEFM, ENSG00000272556, AARS2, TRIM67, ENSG00000259826, CDS2, ADGRG6,
PMPCB, DLGAP1-AS6, CYP2R1, AC242426.3, ARMC7, WDR59, ENSG00000228265, HAUS5-DT, TMEM179B, DEFB1, LOC105377329, DENND10, MAP4K2, MAGOH, CARD10, ENSG00000271853, TBC1D2, CASP8, MDH1B, MIDN, SSTR5, AC026202.3, AC123595.2, TMEM208, IL12A,
TYMS, ATF1, DHTKD1, MRPL21, AGK, MLLT1, TOX4, AP003068.1, CCN2, ZNF438, RNU6-1236P, ENSG00000264404, PGAP1, ZBTB16, GDAP1, ACTB, ASPDH, NIPBL, BRI3, DGKQ, ASB13, P3H3, GALK2, SCPEP1, ABCB10,
LIN7C, GRK6, SLC17A1, ZBTB20, DGAT1, GSTM3, CHIAP1, PLEKHG2, SDHC, SDCBP, HNRNPUL2-BSCL2, ENSG00000258529, ENSG00000273269, GLRA1, RCN1, MEIS1, ENSG00000235010, PPP1CC, NFYC, EXOC3L4, SIGIRR, PTGR1, PWWP3A, CDPF1, DRC12,
AC124067.4, TAF1, FRAT2, ZNF766, ENSG00000271119, RRS1, NIFK, SNHG8, MON2, NSUN4, UXS1, EIF2B5, VCPKMT, ENSG00000130703, AP000944.1, VEGFD, IK, MIR6070, TTLL6, ADNP, AL132857.1, LINC01101, KCTD6, IGKV6D-41, CENPS,
AC092120.1, AP3S1, ANKFY1, CPB2-AS1, SUPT3H, EGLN3, CEP57L1, NOCT, AL592494.2, GALE, ENSG00000236008, SLC39A3, SYNJ2BP, DEPP1, HINT1, MAMDC2, SF3A3, ENSG00000269054, INPP5F, PTGES3P4, ACTN1, JAGN1, RBBP6, RNF4, FUT6,
CKMT2-AS1, BNIP2, CETN3, RNU11, PTS, SEPTIN7P2, AC012615.1, FMNL3, FNBP4, ENSG00000235494, FAM193B, SIGMAR1, BTF3L4, CCZ1B, LRRC71, ENSG00000198948, RPL36A-HNRNPH2, FOSL2, RHBG, SDHB, ARAP1, ENSG00000280151, AC245014.3, ENSG00000261459, THAP8,
COPZ1, GUF1, ENOSF1, ZNF25-DT, EP400, LINC01730, TTPAL, ANKRD55, CHCHD3, ZMYND11, RNU6-317P, AL355310.3, MCFD2, ABAT, STRIP1, TMEM86B, POLR3B, PDE6D, MCAM, ENSG00000216519, EPHA2, SPINT2, ENSG00000272677, MAN1A1, ENSG00000226355,
REG4, ARF3, CHD2, AC010997.3, CARS2, LINC02733, ANKRD36C, ENSG00000271399, PPP6R2, BPIFB2, RPL29, VPS41, BCKDHA, EHD2, C22orf46P, EMID1, PCGF2, AMBP, ENSG00000227398, CAVIN2, PTRH2, STPG1, AC008434.1, SF3A2, KGD4,
ZMAT2, MIDEAS, AC015912.3, SPHK2, GET4, ENSG00000226580, MTMR2, GAK, STX16, ENSG00000188002, GRIA2, C6, CCDC192, TMEM161B-DT, SNHG16, MIR6853, ENSG00000281501, MIR6081, PHKB, H4C3, AKTIP, RBSN, ATP1B1, ARL6IP1, LINC01547,
ENSG00000229498, MSTO1, ANKRD9, IBA57-DT, TBC1D13, ZNF669, P3H2-AS1, TRIP4, UBL3, ALDH3A2, GAS2, SELENOO, ENSG00000227038, WDR82, ZC2HC1C, TRIB3, WDR83OS, LTB4R2, RPLP0P2, ABCC12, MCCD1P1, TASOR2, DUSP16, LINC02453, CYP4F3,
CFAP65-AS1, NLRC4, RTBDN, SNX30, GPC6, HDAC8, ESS2, WDR37, AC145207.7, DLL3, TLL2, MIR22HG, PRPF4, ZNF221, S100A16, BORA, ZAP70, IPPK, ATP6AP2, EPN1, ENSG00000237126, NSMCE2, BCAS2, TXNDC5, ZNF354A,
EIF3J, FAM86B3P, PREX1, ENSG00000274259, GMPPA, HSD11B1L, CEP41, PYURF, PCBP4, PTPN4, MRFAP1L1, IRS1, KANSL3, ZFR, LY6G5C, MST1, PDSS1, QTGAL, RBM28, ABCD3, RMP24, RBM25, ENSG00000233673, SLC13A5, LUC7L2,
MAP3K9, POLI, SH3BGRL2, ABCD2, NCR3LG1, POLR1C, IL11RA, UNC45A, ENSG00000229388, PPIF, WDR12, CTSC, UBASH3B, ENSG00000280426, LOC101927993, MIR4672, ENSG00000230658, ENSG00000203497, HAMP, BDH2, ENSG00000270069, LINC02243, AASDH, NET1, RREB1,
EMC2, SLC35D1, MIR4734, RHOBTB3, ZNF862, UQCRC1, SPAG16, TCP11L1, MRPS11, SLC2A1-DT, CEBPA, RNU7-70P, LINC00339, CIB1, FUBP3, PPP4R3B, PWWP2B, ZNF892, DOP1B, XKR9, ARRDC3, EEF1A1, ENSG00000229947, ENSG00000261071, NDUFS2,
DYNC2I2, WNK4, CALCOCO1, RALGDS, MEGF8, AC013549.3, AP001972.4, MBD3, NONO, PIGG, CERS2, TMEM86A, GOLGA2, KPNA3, CTSB, SH3PXD2B, EMP2, ENSG00000213904, ENSG00000268790, GNL1, LACTB2, NES, HERC1, PAK2, WDR11,
ZNF408, ENSG00000224441, SEC23IP, SLX9, ADGRF3, HYCC2, MEX3C, MXRA7, WDR62, DPM2, RHBDF1, MIR5188, LRP3, SNORD104, TAMM41, SNORD13, KMT5A, MCAT, AAGAB, SDCBP2-AS1, ZNF12, SKIDA1, PTGR2, EVA1A, ARHGEF39,
RNU6-1057P, ACAD9, UBE3B, CYP4A11, SEPTIN7P13, ATPAF1, ANGEL1, PGAP4, AC026461.3, AKR1A1, ENSG00000231170, ABCF1, HK2-DT, FAM20B, UVSSA, LINC01909, TSN, GPR137, HAUS5, BRD7, MLLT6, FMC1, NDUFV2, CIP2A, TRIP12,
FBXO3, RBM4B, CREBL2, H2AC8, LINC01132, TFEB, TRAK2, ENSG00000255507, CACUL1, NRL, LLGL2, TESK2, GSDMB, DBP, AURKAIP1, TBX6, SGO1, LRP10, COQ4, NFKBIL1, HGFAC, SLC25A30, MGA, UNC13A, ESAM,
F11, MIR6815, DCP1B, AL139288.1, GGCT, ENSG00000267322, PURA, SPPL2B, ZMYND8, RNU6-1106P, HBP1, PSMC1, TBX1, DDC, MRPL36, TGOLN2, CTSD, NARS1, TCF7, PRKCQ-AS1, TOGARAM1, ENSG00000224467, CHMP6, NAGLU, AL139246.5,
KYAT1, TBC1D19, CHD9, KLHL27, TMCC1, LCN15, AADAC, SH3PXD2A, LINC02331, ETFA, SINHCAF, STAP2, H4C16, NAA10, TMEM134, POM121, EIF2D, MIX23, TSPAN1, ETFB, PRTG, ZKSCAN5, TANGO6, PSMA7, SYNPO2L-AS1,
F10, CLK2, MRPS14, SKIC3, PRKCE, P3H4, KANSL1L, LINC01251, FGL1, ENSG00000198211, AC005280.1, CDIPT, ZNF416, ZKSCAN2, TOGARAM2, AL583722.1, KCTD18, PPCS, AL390294.1, AP3D1, ENSG00000253603, LRRC37A5P, DCTPP1, LINC00216, ANAPC11,
NSG2, HNF1A, GLRA2, TM4SF5, SNURF, POGLUT1, ENSG00000274322, ENSG00000236848, GADD45A, MTPN, ENSG00000227634, CDK11A, MXD3, ENSG00000273724, CAMLG, NEK7, WTIP, ENSG00000260057, AP002761.2, ATAD5, ADSS1, UQCC3, CDIPTOSP, SPRY2, AC010319.5,
PAIP2, ZC3HC1, ATP5F1E, EIF6, RUSC1, FRG1BP, GFI1, AMOTL2, ENSG00000236519, ACER2, ENSG00000270876, C7orf25, WDR13, MSRB1, AK7, GLYATL1, PGAP2, IGFBP3, NRAV, MARK2, ENTPD8, PALMD, LRIG1, BBS1, SNORD42B,
ZNF169, BABAM1, OGDHL, WDFY2, MRPL16, TK1, ZNF451, USP21, BRICD5, CTIF, MTX3, MEAK7, TOR2A, AC008764.6, KAZALD1-DT, ZNF649, GYS1, AC121761.2, ATP8B1, ANKRD24, ACTN1-DT, KRABD2, ENSG00000251675, CSTF3, PI4KAP1,
SENP5, RPL6, ENSG00000218617, ZNF614, AC009269.5, TERC, UBE2F, ENSG00000259409, FEZF1-AS1, ENSG00000260352, OAS1, GNB1, GOSR2, AP2S1, NOP9, PSRC1, ATAD2B, WDPCP, NCOR1, TPM1, THOC2, DYNLT4, HMG20B, STX5-DT, VMAC,
ENSG00000272459, ZNF26, BX323046.1, GATAD2B, RPL22, PANK1, SLC25A42, ENSG00000213204, RAB11FIP4, RNU6-992P, KIF15, EHD1, MICAL2, RPL32P3, SOCS6, CDYL-AS1, VCF1, ENSG00000228274, SLC9A1, SERPINA1, FEM1C, CHTF8, MBTPS2, ST6GAL1, ARL14EPL,
SELENOOLP, DNAJC7, PSD4, DHX36, CTNNB1, HEATR5A, RAB2B, SVOP, RPS7P1, MCOLN1, ENSG00000282827, DRC7, RN7SL363P, BBOX1, DNAJC25, POU4F1, LDHA, ENSG00000266575, ARHGDIA, CEP55, PPP6R1, RNFT1, SLC68A1, ATP2A2, RBM27,
RPS19, TIMM29, LOC107985532, ZNF185, ENSG00000272931, CCDC38, NRSN2, PPM1K-DT, SHFL, PCCB, ATP6V1FP1, KCTD19, PPA2, APOL2, EPPK1, GUCY1A2, DSTN, ENSG00000236751, ASPSCR1, TLE6, NOX5, MAP3K8, LRG1, AOPEP, CDK17,
TTC17, ZNF688, TAF8, KLKB1, ZNF385A, NEK10, AC087521.3, AP1M2, RBM26, DENND6A, MACF1, PTDSS1, HIPK1-AS1, ENSG00000230201, MMP19, MRPL10, UBE2Q2P11, NHERF1, CHST8, NSDHL, TNS1, ATXN7L3B, SCN4B, XTBD1, ENSG00000283528,
AGT, NDUFS3, PCDHB2, GH1, HMBOX1, NCOA4, PLXNB1, MRPL18, C1RL, PDGFC, FGFR1, FBXW2, RPL15, FRMD6, AL445190.1, CDK6, PPP2R3B, OXR1, C8B, MALAT1, ENSG00000197536, TRIM65, MAPK8IP1, ENSG00000275944, PARVB,
EXOC3, LINC01844, CDC26, BCR, ADAMTSL2, CALM2, EPHA3, UBE2D1, FAM47E-STBD1, THOC6, IDH1, NOL10, UBXN11, CMTR1, RPS12, KIF16B, TNS3, THUMPD2, C9orf72, ZNF775, TGIF1, RINT1, NUS1, ENSG00000259753, ZNF280C,
ARK2N, NAT1, SPACA5, RAC3, WDTC1, AC103952.1, GGH, AK6, NUTM1, ENSG00000232445, PSMC6, ENSG00000275386, CIAO1, C2orf92, AC004233.1, KCNB1, NFYA, POLR1H, LONRF3, LOC100419572, SLC38A8, ROGDI, LOC780529, OAZ2, RAB27A,
MYADM, TMED3, EPO, PHAF1, WDR31, NFIA-AS1, MIR641, BET1, UAP1, H2AC14, AKAP2, FASTKD2, TADA2A, YPEL3, ENSG00000283196, NANS, ENSG00000187534, ENSG00000272277, ADGRG7, PGK1, PCBD2, PXN-AS1, RFX1, ENSG00000258982, HSPA8,
ENSG00000261067, FZR1, SETD5, PURG, SETBP1, RNASET2, STAG2, PGC, NDC1, ZFP30, PSMD9, TTC4, SMIM26, AC139530.1, FAM217B, ZBTB11, MED17, LSM7, MIR5707, CCNJL, PHGDH, ZNF182, PEX6, NPR1, CPSF4,
CLMN, AMPD3, PFDN4, AC016773.1, PHOSPHO1, AP000769.2, TAGLN2, C12orf75, COLEC11, HTT, TAF2, LINC00242, PRKAB2, AC135048.3, MRPL1, CTR9, ZCWPW1, VIRMA-DT, TGFA, PUS1, ENSG00000245904, ENSG00000254979, ENSG00000238166, AC020931.1, ODR4,
LRRC8A, TAS1R1, ENSG00000197099, GRIN2A, UTRN, SHBG, ARPC4, AJM1, ENSG00000223473, MIR17HG, ZNF496, VMA12, TPRN, NR0B2, AC007114.2, SOD2, KLF15, ENSG00000279753, AC135178.4, AQP10, PHF20, NDUFA2, HMGB1, ENSG00000215483, ENSG00000280032,
BTBD16, COQ10A, LINC02210-CRHR1, VDAC2, ACE2-DT, S100A2, CENPB, DNAJB1, LARGE2, ZNF318, KLK13, FBXW8, LITATS1, MYDGF, ACOT1, PAFAH1B3, GJB1, SBDSP1, ZNF256, WDR4, MRPS31, NDUFA12, ENSG00000261691, SPHK1, ADAT3,
HHEX, PSMA6, ENSG00000277502, FAAH, AC138932.5, TRMT44, ENSG00000279650, SHB, TTLL12, CORO7-PAM16, ENSG00000224505, BMP1, ITGB1, ENSG00000249069, ENSG00000258082, S100P, ENSG00000264538, PIGX, ENSG00000264630, UBE2D3, EIF5, MRPL45, HPN, RCC2, PLA2G2E,
TBK1, BRD2, ENSG00000234678, RABIF, ENSG00000279806, GNL3, ACSL5, SACK1H, HNRNPUL2, OPRM1, NYAP2, BCCIP, YIPF1, HSPG2, SLC34A3, IGF2BP3, AC124276.1, SLC13A3, RTCA, MLLT3, ENSG00000268864, SMARCC2, MBIP, RDH10, MIIP,
ACVR1, PLAC8, CA10, ACOX2, UNG, TOPORS, Telomerase-vert, LIX1L-AS1, ENSG00000248503, C12orf76, ENSG00000267340, CDC27, KLC4, ENSG00000262879, RIOX1, OTUD7B, GLUD1, AOX1, PALM, EIF2AK4, ITGAV, INSIG2, BAZ2A, LINC00853, TAF7,
AC015795.1, ACAA1, ENSG00000258017, PRND, GRPEL1, NDUFAF1, ZSCAN16-AS1, LINC02739, ATP5MC3, HEXIM2, PRIMPOL, OPLAH, ENSG00000259498, ZNF594-DT, ENSG00000253981, LNC-RHL1, PGS1, MAOA, RNA5SP477, TMEM14A, LOC124906712, UPP2, ZNF384, SULT2B1, SRA1,
TRGV1, DRC10, PIPOX, SYT7, ENSG00000232909, TM2D3, ENSG00000196096, ZNF610, SERTAD3-AS1, XPOTP1, CDYL, MOB4, AC023137.1, ENSG00000230918, CPPED1, MAPK6, ENSG00000226900, SLC5A10, TUBA3FP, RPL21P43, CBX3, CIB2, ACVR1C, BRF2, FAM187A,
PHF21A, ZNF821, ZNF70, AC111182.1, MICOS10, GUCD1, COX16, LINC01635, AC073314.1, NECAB2, ACSL6, TMEM182, LINC00668, MSH3, CHST15, ACSF3, GSAP, AL358933.1, RBM27-POU4F3, ENSG00000237265, BEST3, ALG1L9P, ELF3, PSMA3, BIVM,
PSPH, UPF1, ENSG00000225969, CNPY2, AC013546.1, NOAZFP, ENSG00000174403, ACSM2A, TOP1MT, GATC, C2orf72, ARID3B, PCLAF, SSBP1, UBR4, ADM, SRRM3, RAD9B, CCDC144A, SLC25A10, SLIRP, LOC105377261, FAM76B, SNRPA1-DT, SRGAP1,
ABHD14B, HR, TARS2, CREB3L3, EGOT, RPS6KC1, MAML2, HOXC6, PET100, RANBP3, TARS3, ENSG00000260735, ENSG00000213061, ENSG00000232406, DEPDC5, IL6, RPL36AL, BCRP3, ENSG00000280367, OSBPL10, ENSG00000144455, PELP1, RNU6-506P, ZBTB34, ECSIT,
NCK1-DT, GPALPP1, RPUSD4, ENSG00000213228, PFDN6, HERPUD2, GGT1, TRIM23, CADPS2, RNU6-1299P, AMDHD1, PSMD11, RPN1, SEC31A, SULF2, SDHD, ATF7IP2, GRIK4, CKMT2, RNU5A-8P, FOXA3, WRAP53, SLC30A10, RPL35AP17, SPIN1,
ACKR2, CCND1, CASKIN2, H4C5, DCAF11, SCN4A, HIF1AN, HSD17B3-AS1, GPX2, SESN2, MFF-DT, AL139120.1, ITPRIPL2, BSG, TNFSF13, ENSG00000273674, LIPC, MIR7-3, PECR, KBTBD11-OT1, AMPD2, ADHFE1, LOC105375070, COL27A1, SPIRE2,
PLXNB3, AC145285.2, DHX30, ZNF280D, NFS1, MINDY2, RPL36A, GPS2, SNORD51, TRIM37, LINC02747, MRPS31P5, GAN, MYO1A, DENND4C, EEF2K, IFT122, ZNF10, CBLN2, CYFIP1, AC090607.5, ENSG00000233038, F2, TAOK3, ENSG00000239445,
CDKN2D, GPX1, MIR1915HG, AL355803.1, LOC102724877, SLC9B1, TYRO3, SYT4, STK4, SCNN1D, RBM18, RXFP3, HAL, MKKS, AL583722.2, MVB12B, LTBP4, ENSG00000225806, SMAD6, VRK2, AC233992.3, ENSG00000258539, ENTPD2, SETBP1-DT, INO80C,
ENSG00000268744, CD19, MISO1, AC099343.2, ARB2A, CARF, COQ5, PRANCR, UBE2A, LANCL1, ENSG00000231703, RNU6-563P, SNRNP27, RNVU1-14, ENSG00000249673, RIMOC1, EVL, ING4, MOB1B, ATP5MG, SYNJ2BP-COX16, DCP2, CYP27A1, AC105429.1, LINC01089,
ZNF414, LOC124900372, POLH, GPHN, MSANTD1, WBP2, CHILL1, HHATL-AS1, TAF12, RNFT1-DT, ENSG00000248925, FLRT3, LOC124902769, WDR36, MYSM1, CD70, ENSG00000267228, RWDD2B, MEI1, FLAD1, SCP2, LRPAP1, NAT8, SCGN, PRKCSH,
AL596094.1, R3HCC1, ACOT8, GRM2, MUC12-AS1, TACC3, IGF1R, GRPEL2, IFT81, TMEM220, BCL2L11, RNASEH2C, ANXA5, HIVEP1, SLC30A5, CHD1, MAGOHB, TMC7, CNOT6L, MIR4525, PNMT, SDHAP3, TNFAIP2, CFAP119, UBOX5,
IST1, TMEM141, MIR3189, SELENON, ADPRM, FAF1, ZKSCAN3, WASHC2FP, EFCAB12, SLC39A7, GSK3A, DDIT4, ZNF670, NDST1, CUEDC1, ENSG00000196826, TGM2, ATP8B3, SWI5, AC145124.1, ENSG00000273047, RPS8, USP28, PLA2G12B, ENDOG,
TSPAN4, ZCRB1, NMBR, ENSG00000260498, OR7E14P, LRRD1, MORC2, CFAP36, MIR4519, NUF2, DLG5, MAFB, CATSPERG, BUB1B, ITGA2, PRPSAP2, TMF1, PLCXD2, PRDX6, WIPI2, FAM86HP, ENSG00000271495, ENSG00000278013, CD63-AS1, P3H2,
ABHD8, SLC25A23, VAX2, DDR1, PRKACA, CDC20-DT, PLXND1, NCSTN, BMI1, CYB5R5, H2BC15, LNCATV, AL163953.1, MPPE1, ENSG00000260874, ENSG00000225046, NDFIP2-AS1, TNPO3, ARNT, NKPD1, TSKU, GLS, OSBPL11, SMPD2, ENSG00000274874,
FLYWCH1, ELOVL1, EPHX2, MYCN, MRPL51, H1-4, FAM157A, AHRR, ELOVL2-AS1, IL6ST, ZNF34, ENSG00000165121, AC016383.1, ENSG00000260927, KLB, HSD17B2, BAIAP2L1, AC009961.1, CNEP1R1, NOL12, SQLE-DT, INO80B, EXD3, MEIG1, NDUFS7,
HRCT1, PRR3, MECR, NFIL3, SNORD43, ADAP1, NDUFA7, GNPDA1, ENSG00000272617, PNRC1, GFER, UBE2N, CDK1, DACT3, FBXW7, KDM3B, ENSG00000271888, MGST2, DYNLT1, TMCC3, EXD1, NLN, NSMF, CPSF3, KAT6B,
VAMP8, RNY3, STEAP2-AS1, FRMD1, TUBB4B, ENSG00000251131, RAB11A, ENSG00000261514, RARS2, ENSG00000251445, DSP, FAM186A, ABCD1, SERPINA5, METAP1D, TRMT2A, CNKSR3, ENSG00000253196, ENSG00000236816, CCDC88B, EFNA3, ENSG00000240790, EXOC5, ANAPC16, ZC3H12D,
HAUS8, CFAP97P1, THAP11, NORAD, AC103925.1, RNF8, CYGB, ATF7-NPFF, KBTBD6, NEMP1, DCTN6, FOXP2, GADD45B, ATXN1L, TSNAX, GLMP, BRI3BP, SCARB1, SHH, SRP19, AL645608.8, CFHR4, ENSG00000197943, PEAK3, ENSG00000237166,
GEMIN6, ENSG00000282527, BFAR, CA14, GOLT1A, FBLIM1, MASP2, AC015802.5, ENSG00000255439, ENSG00000272994, NEDD4, TRGV9, BSN-DT, HMGN3, CPT2, S100PBP, FAM76A, STC2, PPFIBP2, LINC00652, UBE2I-AS1, HCAR1, CYP51A1, RRP12, CSNK1A1,
RPS6, PLG, IRF2BP1, CDCA5, PIGC, DOCK6, HSD17B11, ITGA9, CHN2, ZBTB9, AKR1C3, LDLR, PICALM, MIR9-3HG, STAT3, CES3, RBM23, CISD1, SLC71A1, AC079305.1, LAMC1, AC099524.1, CIBAR1, COQ2, PIH1D2,
LOH12CR2, FUBP1, ERGIC2, IL1RN, PDXDC1, ARHGAP4, MYO18A, ENSG00000261054, C3, MMP11, ENSG00000261439, ENSG00000255292, HPD, UBE3D, ARL5B, MIR549A, PAXIP1, COX18, NDUFA6, PDK1, CC2D1A, UBE2G1, FAM20A, ISG20L2, PRKCH,
EBLN3P, DLC1, YTHDC1, KRT18P64, TOMM22, AZIN1, ENSG00000242198, TEN1-CDK3, PPA1, LYZ, LOC100419016, ENSG00000258504, ROMO1, ENSG00000251161, RAG1, ENSG00000280987, RALGAPB, MIR7850, LTBR, ZNF436, POLN, SLC25A6, EXOSC4, ZNF25, DLST,
RARB, IER5, AP1B1, FOSL1, NDUFS1, CAPRIN1, SOCS3-DT, NLGN4Y, CYP7A1, ENSG00000181222, NFKBIA, SOX6, FBLN1, GHR, SNX13, SOCS3, ENSG00000225728, ENSG00000281010, WRNIP1, FXN, ENSG00000261522, STAG1-DT, GIHCG, USP38, MFN2,
ZFAS1, TIPARP, BLOC1S5-TXNDC5, ZNF230-DT, LINC01864, TOR1AIP1, MRPL15, BCYRN1, ENSG00000227702, SLC25A25, MPI, CXXC5, TCEA2, ENSG00000230310, NRDE2, GCNT3, MSRA, SCAF11, DIAPH1, SMIM19, GIGYF2, DAP-DT, PPP2R5C, SLC35B3, ENSG00000226239,
TMEM91, TSFM, ZFYVE16, FN1, ENSG00000250644, NEDD4L, CELSR1, ZNF764, WSB1, AL360268.1, ZHX1-C8orf76, PLEKHG6, ITPKA, ENSG00000276490, ARMCX5-GPRASP2, ENSG00000225746, AKAIN1, ZBTB38, AL353622.2, RPL12P3, TNKS2-DT, ABHD12, GOLIM4, AL138831.1, HID1,
CTNNBIP1, FRAT1, MIR3180-4, BABAM2, ENSG00000245958, SDF4, LOC100507250, RPL23AP42, STARD13, ENSG00000229365, RPS20, SPRED2, PHKG1, UBE2V1, RNU5A-1, SC5D, ALOX12B, FAM185A, TLE2, ZFR2, KCTD9, SESN1, NAGPA, KDELR1, EIF2B4,
OLFM3, TNFRSF10D, TIMM9, TXNL4A, BAZ1A-AS1, MAVS, SPDL1, ACAA2, KDM4B, ENSG00000280419, SLC2A4RG, AL162595.2, LSM10, TCF12, EPM2A, MIR375, LOC101927468, POFUT3, ZNF444, LPIN1, AP001363.2, PLAAT3, SHANK2, NR1H3, SERPINB1,
ZNHIT1, C1orf105, SUCLA2, FAM47E, AL592402.1, PSCA, HOXA6, ZNF580, IL1R1, NPRL3, CSMD3, RAP1GAP, ENSG00000139323, TMCO6, SLC12A1, AGL, NRSN2-AS1, TIGD6, YJU2, AC098850.2, TEX12, ATP6V1H, OTULIN-DT, RGS3, DBNL,
SNTB2, ANKRD20A3P, TPRG1, BHLHE40, PTDSS2, KPNB1-DT, SNX19, MT1E, CASTOR3P, ZMAT3, JUNB, ENSG00000268858, SENP1, AL031665.2, BRD4, RBM19, SNORD54, PKN1, IPO11, ARPC4-TTLL3, HECTD1, JPX, AC012615.4, UBA2, ZNF252P-AS1,
SELENOI, PRPSAP1, LRRK1, NDUFS6, NGLY1, KLHDC10, SEC14L5, USP45, NME1-NME2, SRXN1, VSIG2, GCGR, PFKFB1, LINC01569, ENSG00000268750, ENSG00000282804, AL513211.1, ENSG00000253535, SERTAD2, ALG11, CACNG2, POLQ, BANP, NAALAD2, SYNE3-AS1,
TRIM50, RGS9, DHX35, CETN2, LMNTD2, NUP50-DT, TMEM170B, PSMG2, AQR, ITLN2, ZNF497, RPRM, FAM220A, TXNDC9, TTC28, HERC5, RAD51C, AC013565.3, NAA50, GYG2, WBP4, TNRC18, RGN, ENSG00000282836, ZNF252P,
CDC73, SYTL2, KLHDC8A, ENSG00000267036, CASP7, STOML1, DDB2, NDUFC2, COA5, NDUFB10, ATP6V0D1, RLF, LOC105372480, B3GNT2, ADORA3, PDIA3, CFB, LINC02983, ETV4, ATG7, IL20, PAX8, SNRPA1, NCBP2, CERS4,
CPOX, PAFAH1B2, TMEM98, PLEKHM3, ZNF503-AS1, CYB5D2, BCAT1, WDHD1, E2F3, AC104534.1, EFCAB13, GPR37L1, H4C8, TOMM7, CDHR4, COPS8-DT, HADHA, PROSER2-AS1, OVCA2, ENSG00000256966, CADM2, ENSG00000261431, ST3GAL2, INTS12, AQP3,
ARHGEF16, DSG1-AS1, METTL4, F7, MPRIP, ZMYND12, TMCC2, BPHL, NANOGP8, LOC124900322, SF3B6, EVA1A-AS, SF3B5, LLPH, UBA6-DT, HJURP, ZNRD2, PPRC1, MRPL34, AL731684.1, AC107884.2, KLLN, FRS3, GOLGA7, PHF8,
PAXBP1, LINC01829, ERLEC1, SUPT5H, SMG8, TRPC7, ENSG00000225442, MOV10L1, TLK2, SREK1IP1, CKAP5, ZC3HAV1L, BIRC2, MYLK, NAGS, CWC25, AC111149.2, IBTK, LSM5, ELMO1, LIME1, SLC12A4, CHST13, MLYCD, BCL6,
ESF1, ZNHIT6, ARHGAP1, FDXR, MAGEF1, KRABD5, PDGFB, PPP6C, CHCHD10, LONP2, ENSG00000234928, ENSG00000115239, DHRS4-AS1, ENSG00000280152, COA4, SDC2, TXNDC12, ENSG00000236318, PARN, CHMP2A, ARFGAP2, ZNF721, ENSG00000247735, PHOSPHO2, ENSG00000230955,
ACOT13, ATL2, ENSG00000260156, CRACR2B, LOC124900291, ARG2, RAB7A, SMIM13, MRPL24, ST3GAL4, CLCN3, GTF2E2, ENSG00000271335, ALAD, P2RX5, PTAFR, TCAM1P, CPB2, TPST1, ADIPOR2, ITIH3, RNU6-2, ENSG00000270243, TENM3, MSH5,
MIR5588, GRSF1, ITGB1BP1, GPATCH8, AC084781.2, SCAND3, FANCI, LMAN1, ENSG00000250634, CSGALNACT1, LCDR, CFAP68, SLC34A1, PXN, TAF1A-AS1, CARD8, KIFC3, HDDC3, RPS3A, GTF3C6, RN7SL494P, NSRP1, SECISBP2L, H2BC14, NUFIP2,
ACY1, USE1, ELOA-AS1, GINS1, MBL2, TDRD7, PIGT, RNU6-728P, ENSG00000230438, ELP6, SOCS7, MTRES1, ZPR1, DLX6, AC087289.2, PARL, ZNF639, NSFL1C, EHBP1, RPL21P42, SLC25A19, ENSG00000272869, TNS2, OSBPL7, RARG,
ZNF627, EBF4, GPR146, CSF3R, GATA4, ZDHHC11, LSG1, KIAA1143, BCL6B, MCU, ENSG00000241907, GCH1, ARL4D, UBE2V1P4, LINC00635, COTL1, ABCC3, AL807757.2, ASS1, CRTC1, PRUNE1, MAK16, SMIM7, CPEB4, ENSG00000230647,
ELAVL1, CLCN6, DEXI, SERPINC1, FZD3, SNORD101, TMC6, C4BPB, SFSWAP, PARP4, DNM3, CARMIL2, EXOSC3, ENSG00000132204, ENSG00000283245, PPP3CB-AS1, AC015917.2, ENSG00000249378, LINC01484, PEX3, AKAP1, A2M, TMEM267, AL161669.1, APP,
TNK1, DPP7, RSRC1, TSR1, CASP10, ENSG00000279048, U91324.1, RPS15, DNAJB11, STK17A, MEIOB, PIK3AP1, SNAP25-AS1, ENSG00000249661, APOBEC1, HECTD4, HDAC2, SCARA3, AL590787.1, MIR1322, ZNF484, CTSA, MAPK8, USP40, KRT10,
AIFM3, H2BC5, CIPC, ZNF346, SLC25A4, AC098614.1, ZNF3, RNU1-47P, ENSG00000227236, SNORD55, GIPC1, MIR194-2HG, SLC5A2, ZNF48, TMEM170A, POLR2B, CBS, ZNF664, MIR4729, CCT6A, TLR3, HMOX1, ECI1, ARHGEF17, BPNT2,
CRKL, NYAP1, KIF2C, MORF4L1, TFRC, FRMD6-AS1, PIP4P2, LINC01270, RPH3AL, ING1, C4BPA, RECQL5, RPL22P19, SRFBP1, AC011445.2, SLU7, ENSG00000259641, HINFP, SRI, PDZD7, DOT1L, MARCHF8, AL009181.1, H1-2, GSDMD,
SLC25A39, ENSG00000224311, NR2F1, EPHA1, LINC00485, AC078850.2, GSTA4, SNORD46, PARP2, PUM2, ENSG00000282206, ELN, AC108868.2, SLCO4C1, ENSG00000247317, PIP4P1, AL136376.1, ENSG00000276141, MASTL, KLHL28, GBA2, ENSG00000227775, UBAP2, SACM1L, CSNK1G3,
TOB1-AS1, IFT46, RN7SL635P, UNC50, DOCK7-DT, RNF41, AC078962.3, ENSG00000262801, GPR19, CDK5RAP1, CFAP97, NMRAL1, DCDC2, CHID1, GPN2, ENSG00000267280, SAE1, MAP3K6, SNAPC1, PSMD12, COQ8A, HPS6, LINC01924, RAB17, ENSG00000249216,
C4orf36, MED27, ENC1, CYP19A1, HACL2, NBPF25P, TCF19, PSEN1, ABCC6, TYW1B, ARHGAP17, SAMD4B, SNHG4, NDRG2, PRXL2A, CCM2, TOM1L2, DPP9, CNOT12, MAP1S, ENSG00000224366, HPCAL1, PGLYRP2, LMCD1, MIMS2,
HCG15, ENSG00000279859, PLEKHB1, ENSG00000278050, ENSG00000270136, LIN28B, ENSG00000224032, CELF5, JMJD6, CCDC97, PLIN4, ARSK, ENSG00000269921, SUGT1, CCNG1, IPO9, CEP112, CALD1, RNVU1-19, ATAD3B, OLMALINC, RN7SL708P, C1QL4, HROB, AL139230.1,
POLR3C, CIDEC, GPAT3, ENSG00000261348, CIROZ, E2F1, SERPINE1, FBXO7, KIF1C, TINF2, ENSG00000253666, ZNF219, SPART, NEURL3, NSMCE1, CMTR2, AC027288.1, DNAJB2, DAPK3, ENSG00000273217, FBXO28, AC092944.1, KLHDC3, PPWD1, PRR7,
GCC2-AS1, GLRX2, FBXO34-AS1, NPDC1, MIR30C1, ZNF213-AS1, AC073283.2, AC090844.2, DNAJC17, ZNF524, PFAS, KLF11, STX16-NPEPL1, TRIB1, SERGEF, CD274, ATP7B, HMMR, SEC23A-AS1, SAP30L-AS1, EPG5, USP6NL, MRPL9, ENSG00000273734, PANK3,
C15orf61, EXOSC6, PRSS27, EVPL, SAP30L, PNKD, LINC00886, EXTL1, ZNF417, RARA, MRO, IFRD1, TMT1B, ENSG00000267110, TLCD2, CDK2AP1, LGMN, RBCK1, RPGRIP1L, ENSG00000259522, RNF6, RIDA, LSP1P4, RPL39, STRADB,
ENSG00000253320, EIF2S3, TRMT6, ENSG00000280357, PAAF1, PINX1, ENSG00000228839, SLC38A12, ENSG00000254929, POU2AF3, ENSG00000279799, RNF216P1, SLC2A9, NEAT1, JPT1, QRICH1, C3orf38, ALDH1L1-AS2, IER3IP1, LRGUK, TMEM167B-DT, TTC12, LDLRAD4, POR, FAAP20
